ZNF229 (zinc finger protein 229)
Homo sapiens, DoRothEA, low-confidence levels D and E

Confidence scale: A (highest, curated) to E (lowest, predicted from motifs or co-expression)

Confidence E, positive mode of regulation (42):
AKAP6 CHD8 CNOT7 DCBLD2 DNAL1 GID4 ICE1 KCTD18 LONP2 METTL16 MRPL49 MTX3 SCAND3 TCAIM TDRKH TSPYL5 ZIK1 ZMYND11 ZNF112 ZNF134 ZNF135 ZNF154 ZNF268 ZNF280B ZNF285
ZNF382 ZNF418 ZNF426 ZNF45 ZNF462 ZNF470 ZNF501 ZNF518B ZNF544 ZNF549 ZNF568 ZNF583 ZNF585B ZNF667 ZNF677 ZNF772 ZNF776
